# PD119468

Organism: Homo sapiens
Source: Probes & Drugs

Targets (5):
- F12 (coagulation factor XII): biochemical pActivity 5.29
- F2 (coagulation factor II, thrombin): biochemical pActivity 6.11
- KLK5 (kallikrein related peptidase 5): biochemical pActivity 5.94
- KLK7 (kallikrein related peptidase 7): biochemical pActivity 6.66
- MAPT (microtubule associated protein tau): biochemical pActivity 4.95
